Compound: ALTENUSIN
Species: Homo sapiens
Database: DGIdb

Targets (10):
- KDM4A (lysine demethylase 4A): DTC
- POLH (DNA polymerase eta): DTC
- MAPT (microtubule associated protein tau): DTC
- KDM4E (lysine demethylase 4E): DTC
- POLB (DNA polymerase beta): DTC
- ADAMTSL4-AS1 (ADAMTSL4 antisense RNA 1): DTC
- EHMT2 (euchromatic histone lysine methyltransferase 2): DTC
- APEX1 (apurinic/apyrimidinic endodeoxyribonuclease 1): DTC
- SNCA (synuclein alpha): DTC
- BAZ2B (bromodomain adjacent to zinc finger domain 2B): DTC
